Organism: Homo sapiens
Source: Enrichr library GTEx Aging Signatures 2021
Set type: genes differentially expressed between older and younger samples
Resource: https://gtexportal.org/

Up-regulated or higher (250):
ACMSD, ADCYAP1, AHSP, AIRN, AKR1C8, ALAS2, ANKRD62, ARL14EPP1, ARLNC1, ASB11, B3GNTL1P1, BNIP3P1, C12orf56, CACNA2D3-AS1, CALHM3, CASC18, CCDC198, CCL19, CCL21, CCNYL2, CD207, CD70, CDH7, CES5A, CFHR1,
CKAP2LP1, CLDN14, CLDN16, CLLU1, CLLU1-AS1, CSAG2, CTAGE4, CTSW, CYP11B1, CYP11B2, CYP1A2, CYP24A1, CYP4F29P, DEFA3, DEFA4, DEPP1, DPYD-AS1, DUXAP8, EGFL6, EMC1-AS1, EN1, ESM1, EYA4, FAM138B, FDPSP3,
FIGLA, FLJ40194, FOXP4-AS1, G3BP1P1, GDF7, GIP, GLRA3, GOLGA8DP, GPR15, GPR88, GSTT2, GYPA, H2BC18, H4P1, HAO2, HBA1, HBA2, HBB, HBD, HBG1, HBG2, HBM, HBQ1, HCP5B, HDC,
HLA-DQB1-AS1, HMGB1P31, HOXA13, HSFX2, HUS1B, HYMAI, IFITM4P, IFNG-AS1, IFNW1, IL4, ILF2P1, INSYN2B, KCNK16, KEL, KIR2DL1, KRT8P50, LCNL1, LINC00189, LINC00525, LINC01149, LINC01276, LINC01284, LINC01483, LINC01638, LINC01711,
LINC01781, LINC01800, LINC01929, LINC02082, LINC02259, LINC02541, LINC02577, LINC02659, LINC02801, LOC100129175, LOC100132172, LOC100419679, LOC100420048, LOC100420423, LOC100420803, LOC100421238, LOC100421336, LOC100421511, LOC100422317, LOC101928251, LOC101928797, LOC101928855, LOC101929109, LOC102724776, LOC105375166,
LOC107984761, LOC149844, LOC286178, LOC403312, LOC440896, LOC442292, LOC574538, LOC646870, LOC729532, LPAR4, MAP3K5-AS1, MAPK8IP1P1, MMP10, MPHOSPH10P3, MTCO1P31, MTHFD2P1, MTRF1LP1, MXRA5Y, MYO3A, NACA3P, NMUR2, NPAP1P6, NPFFR1, NR1D1, OR1E1,
OR2L2, OR2T8, OR51B4, OR52N4, OR56B1, OSTN, OSTN-AS1, PAGE2, PAGE2B, PCAT1, PDE6H, PLA2G4C-AS1, PLG, PPBP, PRNCR1, PRO1804, PTCHD4, PURPL, PVALB, RBP2, RHOXF2B, RN7SKP197, RN7SL153P, RN7SL364P, RN7SL402P,
RN7SL449P, RN7SL820P, RNU6-1223P, RP1, RPL13AP12, RPL13AP19, RPL21P40, RPL21P5, RPL21P65, RPL21P7, RPL21P99, RPL23AP36, RPL23AP77, RPL32P27, RPL32P32, RPL34P17, RPL34P6, RPL36AP45, RPL37P13, RPL7P51, RPLP0P2, RPS10P11, RPS11P7, RPS15AP30, RPS16P4,
RPS17P1, RPS18P14, RPS27AP12, RPS2P49, RPS3AP44, RPSAP36, SAA4, SAILR, SCAT1, SERF1A, SGO1-AS1, SHANK2-AS1, SHISA8, SIM1, SLC14A2, SLC25A34-AS1, SLC44A5, SLC4A1, SLC5A8, SLCO1A2, SLCO1B3, SLN, SMARCE1P1, SMCO2, SNORA59A,
SNORD14E, SOD1P1, SOX3, SPRY4-AS1, SPTA1, SPTSSB, SRSF2P1, ST8SIA2, STAT4-AS1, STEAP2-AS1, SUMO4, TAB3P1, TBC1D3L, TBXT, TEX41, TFF1, TMEM132E, TTC3-AS1, TTR, TUNAR, VDAC1P9, WASIR1, WASIR2, XKR9, ZIC1

Down-regulated or lower (250):
ACTRT2, SPEM3, HSPB3, SIGLEC14, RN7SKP64, MTCO1P12, MIRLET7A1HG, LINC01581, RNVU1-15, NDUFB4P8, LGALS7, KRT36, SND1-IT1, PSME2P3, WFDC2, CD163, CARTPT, PITX2, BTBD17, FOXI1, LIPI, H2BC17, LINC01814, LINC01829, PNLIPRP1,
CCL24, PLA2G4D, DCXR-DT, PNPLA3, BOD1L2, CHRNA2, PSD, PART1, H3C1, LNCOG, LCE2B, ACP3, H19, BMP3, CHRM2, TGM5, EDN2, SMPX, LINC02119, ACTG2, AKAP4, QRFPR, NPAS4, PIWIL1, LOC100509620,
LOC100419851, LINC02029, ADAM2, OR8G5, TEX15, WDR72, FREM2, REG1B, HAND1, MTND4P24, ABCC11, C1QB, HSD3B2, FAM9C, LINC01166, PDZRN4, RPL21P90, GPR84, PRM1, CTSV, POTEF, ADGRF5P1, ITLN1, RNU6-322P, TAFA4,
MIR1-1HG, KLK4, GARIN1B, ADIPOQ, LOC101928731, KLK3, FSHR, LOC729558, XCR1, RMST, PPP1R1A, PKD1P2, SMCP, LOC102724265, KLHDC7A, CA14, CTRB1, YBX1P4, CRCT1, SERPINB2, DPP6, BPIFA3, LINC01909, NOC2LP1, DCAF12L2,
LOC105370854, TBC1D3D, AP2B1P1, CSMD3, GRK1, NKX6-1, CCL7, FBXL22, LOC100419503, SACK1D, C10orf62, LINC00974, LOC100128833, ADGRA1, GUCY2D, ASB5, SP8, PANCR, OLFM4, TMPRSS11B, ARMC3, RPL18P12, ISM1, RPL15P11, GPR17,
CELA3A, GDF5, SLITRK3, FGF5, GRP, SPACA7, EDRF1-DT, SMIM33, TUBB8P7, LOC100421622, CYP4B1, ZNRF3-AS1, MESTIT1, SCUBE3, AMER2, THRSP, NPTX1, LOC102724050, FIBCD1, TMCO5A, SVIL, WT1, HTR2B, SYNC, LOC102724594,
LINC00707, POM121L2, PRR30, SMYD1, RNVU1-6, PRM2, INSL5, ACTL7A, OR10V2P, H3C8, NNAT, ZFP57, TENT5B, HERC2P5, KRT32, RLBP1, LINC02269, OPRK1, CLPS, HSFX1, MORN5, LINC01168, DMBT1, LINC00867, UGT1A10,
VSIG4, AQP12B, SLC1A6, KY, NTSR1, EPHA7, KLF14, LINC00923, MARCO, ACTL7B, SAGE1, RPS2P16, GSG1, C1QC, MYCL-AS1, ST6GAL2, SLC8A2, MMP12, HYAL4, NWD2, FLG2, LCE1C, COL24A1, LINC01736, MTCO1P22,
TDRG1, KPRP, HS3ST4, TMPRSS11A, LINC01285, GAS8-AS1, TACR2, RBP4, LCE1A, OR7A5, CETN1, NPIPB15, PLPPR5, PROK1, LEP, PTCHD3, PNCK, FFAR4, MUC5B, CBS, SLC22A16, RPSAP11, GALR2, GOLGA6L7, CIB4,
C1QA, CST5, MIR17HG, LINC01842, KCTD8, FAM181A, ERVH48-1, C10orf67, RNVU1-19, LINC01978, UGT2B17, TNP1, C14orf39, LOC340268, LOC100132857, PENK, SPOCK1, TRARG1, BHMT, ATP6V0D2, CLEC3A, OR2AT1P, CPA1, AARD, TUBB8

Gene set: GTEx SmallIntestine 20-29 vs 70-79
